# RP11-428C19.4

Organism: Homo sapiens
Source: miEAA, NPInter mature

microRNAs (7):
hsa-miR-145-3p, hsa-miR-181b-3p, hsa-miR-19b-1-5p, hsa-miR-223-3p, hsa-miR-301a-3p, hsa-miR-301b-3p, hsa-miR-4262
